Organism: Mus musculus
Source: RegNetwork

Targets (268):
Itk, Slc12a6, Igf2bp3, Wnk4, Cnih1, Ttbk1, Fryl, Arhgef40, Riiad1, Tex261, Arhgap30, Cdk5r1, Cldn25, Casr, Apba1, Mthfd2, Eri3, Ccnd1, Pcdh10, Tfam, Sema4f, Ybx2, H4c9, Zfp292, Chd3,
Retreg3, Uba7, Otud5, Rusc2, H1f9, Pold4, Amigo1, Cul1, Sdc3, Pan3, Cntfr, Yipf3, Crtap, Arid2, Creld1, Ssu2, Dmrtc1a, Lrfn4, Ube3a, Fgfr2, Foxp1, Taok1, Nlrc4, Kdm6b, Med13,
Dyrk1a, Mdga1, Tmem134, Uchl1, Qtman, Neurog1, Gpm6b, Ints15, Fabp9, Etv5, Rmdn1, Lpar3, Epha7, Crhr1, Zfand3, Apbb2, Gls2, Mid2, Nicn1, Ank3, Gid4, Son, D930048N14Rik, Enkd1, Mecp2,
Bcl2l1, Ralgapb, Lypd9, L1cam, Rhox8, Dyrk4, Chtop, Ggps1, Speer4d, Rtn2, Kif26b, Inhbb, Gprc5c, Spmip8, Myo10, Kpna6, Frs2, Psmd3, Npy, Snap91, Smyd5, Ctdspl2, Zfp428, Psmd7, Cd28,
Rhoa, Metap1d, Krt71, Ckb, Wbp1, 4930562F07Rik, Nek3, Acot7, Zfp467, Sncaip, Snhg11, Klc2, Ranbp10, Prrg3, Lrch1, Nfat5, Zfp879, Srrm4, Cdo1, Opcml, Ppfibp2, Fam229a, Dusp11, Gas1, Nlgn2,
Mfsd2a, Tbc1d22b, Ambra1, Mycl, Has2, Gsg1l, Csnk1d, Atf7, Ppp6r3, Pcdh17, Ffar2, Tmsb10, Myh11, Gdap2, Zfp362, Mier3, Tnfrsf1a, Trim32, Acoxl, Def6, Rnf11, Ammecr1l, Bnip3l, Slc27a3, Stat5b,
Pip5kl1, Foxp2, Emp1, Hspd1, Cks1b, Il4, Ube2v1, Ctdspl, Col11a1, Tppp3, Dapk1, Akr1b1, Zmat3, Mapk10, Rabgap1l, Clasp1, Cenpb, Rhobtb1, Mapk7, Lrrc55, Snph, Hcfc1r1, Tssk4, Pakap, Pkn2,
Larp1, Plekhm3, Atrnl1, Slc68a2, Iqsec1, Chtf8, Slc6a19os, Ddit4l, Ahsg, Dolpp1, Tceanc2, Ccdc28a, Srsf9, Mllt10, Ccn5, Jak3, Adcy1, Zfp655, Tnfrsf21, Cd52, Nfic, Bpifb6, Slc38a1, Lrp10, Krt5,
Elovl1, Cacna2d2, Raly, Nherf1, Map3k5, Acsl4, Arhgef26, Man2a1, Nfia, Gtf2ird1, Tmem198, Csnk1g1, AI593442, Grk2, Sema6d, Desi2, Hspg2, Shisa6, Ccnl2, Urm1, Zfp36l2, Ankrd23, Myl6b, Cd164l2, H1f2,
H1f1, Arfgef2, Galnt16, Btbd3, Pmp22, Isca2, Slc6a8, Pogz, Cyp26b1, Cenpv, Stc1, Baz2b, Ncoa2, Porcn, Ceacam20, Srgap3, Sp8, Grid2ip, Ache, Tln1, Sparcl1, Hspa12a, Rgl1, Polr1h, Mycbp,
Fndc5, Slc25a36, Cma1, Smg6, Grina, Iqsec2, Ddx39b, Chd5, Srgap2, Cnot8, Cmtm4, Sec31a, Plekhh1, Rybp, Ky, Sv2a, Adat1, Sptbn2

Regulator: mmu-miR-546 (microRNA 546)
